Organism: Homo sapiens
Source: Enrichr library Rare Diseases AutoRIF ARCHS4 Predictions
Set type: genes associated with a disease
Resource: https://amp.pharm.mssm.edu/geneshot/

Genes (200):
GRINA, RERE, ZSWIM8, RAB11FIP3, ERGIC1, NLGN2, HS6ST1, CD151, NDST1, GPR107, SH3PXD2A, RP11-958N24.1, ULK1, WFS1, PRR12, PTK7, ZHX3, SERPINH1, DAB2IP, SLC39A7, TRAM2, EPAS1, PLXNA1, VASN, H6PD,
PTOV1, SIK2, EFEMP2, DOT1L, MAN2B2, ATN1, FSTL1, COBLL1, IRF2BPL, FBLN5, HTRA1, FBLN1, NCKAP5L, HDLBP, CD276, SLC38A10, RECK, COL6A2, INPPL1, CHPF, POFUT2, PTPN23, ATRN, SREBF2, ISLR,
NUCB1, ADCY6, AP3D1, CIC, NFATC4, SLIT3, PHLDB1, TTYH3, NECTIN2, PLEKHM2, MAVS, TNS2, GLIS2, DLST, NID1, ACAP3, FOXP4, CYB5R3, NFIC, LAMP1, EPN1, SYNGAP1, SVEP1, BMP1, BCAR1,
TMEM127, TIMP2, GNA11, FARP1, ARHGEF17, KANK2, ARHGAP35, PDGFRB, TBC1D9B, CTIF, TNRC18, TNS3, RRBP1, MINK1, RAB11FIP5, SNX33, MXRA8, C1R, ANGPTL2, ABL1, SLC12A4, RARRES2, MGRN1, MXD4, MXRA7,
ARHGEF11, EMILIN1, CLMP, MVP, MLXIPL, ARFGAP1, MAPKBP1, TWIST2, TMEM63B, PIP5K1C, FBLN2, LSS, MRGPRF, COL16A1, MOGS, LZTS2, CNOT12, MMP2, BOK, MRC2, ACVR1B, ADGRA2, PLXNA3, SGSM2, FKBP10,
NAGLU, COL12A1, BTBD2, DAG1, PPP1R12C, C1S, COL18A1, PPP6R2, DDR2, NFE2L1, USP35, ADAM12, POR, SIN3B, PLXNB1, ADAMTS7, SELENON, EHD2, OBSL1, NCOR2, ZNF358, LAMB2, RCN3, ITGB5, CLPTM1,
SCAF1, LRP5, ZNF219, CKAP4, MFGE8, SDC3, P4HB, ZCCHC14, SUPT6H, CDC42BPB, DVL3, TMEM184B, ZC3H7B, LMF2, TAOK2, SDF4, ADAMTS2, INF2, BRPF3, MYO1C, ERF, ARHGEF40, LRP1, PLXNB2, CD81,
GAS6, ARHGEF10L, MYL9, RAB5B, PODN, SCARF2, TFE3, GPC1, LTBP3, MLLT1, LRP10, CD248, SORBS3, SH2B1, NR5A1, SYDE1, SKI, PGAP6, MEGF8, NBL1, FBN1, COL6A1, PXDC1, TEAD3, ALDH4A1

Gene set: Isolated growth hormone deficiency type 3
